Organism: Homo sapiens
Source: Gene Ontology annotations
Aspect: molecular function
Evidence codes: IBA biological aspect of ancestor; IDA direct assay; IEA electronic annotation

Genes annotated directly (1):
- APIP (APAF1 interacting protein): enables, IDA PMID:24367089; IEA; IBA

GO term: methylthioribulose 1-phosphate dehydratase activity
Catalysis of the reaction: S-methyl-5-thio-D-ribulose 1-phosphate = 5-(methylthio)-2,3-dioxopentyl phosphate + H2O.
Identifier: GO:0046570
Synonyms: 5-methylthioribulose-1-phosphate 4-dehydratase activity; methylthioribulose-1-phosphate dehydratase activity; S-methyl-5-thio-D-ribulose-1-phosphate hydro-lyase activity; S-methyl-5-thio-D-ribulose-1-phosphate hydro-lyase[5-(methylthio)-2,3-dioxopentyl-phosphate-forming]
Parent terms: is a hydro-lyase activity
